bleb
Homo sapiens, Gene Ontology annotations

A cell extension caused by localized decoupling of the cytoskeleton from the plasma membrane and characterized by rapid formation, rounded shape, and scarcity of organelles within the protrusion. Blebs are formed during apoptosis and other cellular processes, including cell locomotion, cell division, and as a result of physical or chemical stresses.

Identifier: GO:0032059
Synonyms: plasma membrane bleb
Parent terms: is a plasma membrane bounded cell projection
Aspect: cellular component
Evidence codes: IDA direct assay; IEA electronic annotation; IMP mutant phenotype; ISS sequence or structural similarity

Genes annotated directly (5):
- PANX1 (pannexin 1): located in, IDA PMID:17036048
- P2RX7 (purinergic receptor P2X 7): located in, ISS
- PTPRC (protein tyrosine phosphatase receptor type C): located in, IDA (part of T cell) PMID:12354383
- ANLN (anillin, actin binding protein): located in, IDA PMID:23870127; IEA
- TPM1 (tropomyosin 1): located in, IMP PMID:12686598

Genes annotated directly: located in, IEA (4):
- SDF4 (stromal cell derived factor 4)
- FHOD1 (formin homology 2 domain containing 1)
- ROCK1 (Rho associated coiled-coil containing protein kinase 1)
- FMNL1 (formin like 1)
